Phenotype: spermatheca dilation defective
Species: Caenorhabditis elegans
Database: WormBase phenotype annotations
Description: Animals exhibit defects in any physical or chemical process involved in the dilation of the distal spermatheca which is required for the oocyte exit from the gonad arm.
Identifier: WBPhenotype:0000979
Parent terms: is a spermatheca physiology variant

Genes whose perturbation gives this phenotype (4):
- lev-11 (Levamisole resistant protein 11;Tropomyosin;Tropomyosin isoforms a/b/d/f;Tropomyosin isoforms c/e): (RNAi) WBPaper00013408
- pat-10 (EF-hand domain-containing protein): (RNAi) WBPaper00013408
- pezo-1 (Piezo-type mechanosensitive ion channel component 1): (allele) WBPaper00059759
- plc-1 (1-phosphatidylinositol 4,5-bisphosphate phosphodiesterase epsilon-1;Phosphoinositide phospholipase C): (allele) WB:WBVar00249767
